# defasiculated phrenic nerve

Organism: Mus musculus
Source: Mouse Genome Informatics, Mammalian Phenotype annotations of single-gene genotypes

misprojection or failure to bundle the motor, sensory and sympathetic neuron axons that project to the diaphragm and other tissues

Genes whose perturbation gives this phenotype (3):
- Clp1 (CLP1, cleavage and polyadenylation factor I subunit): Clp1<tm1.1Pngr>/Clp1<tm1.1Pngr> PMID:23474986
- Erbb2 (erb-b2 receptor tyrosine kinase 2): Erbb2<tm4(Erbb2)Mul>/Erbb2<tm1Haus> PMID:15496447; Erbb2<tm6(Erbb2)Mul>/Erbb2<tm1Haus> PMID:15496447; Erbb2<tm7(Erbb2)Mul>/Erbb2<tm1Haus> PMID:15496447
- Nrg1 (neuregulin 1): Nrg1<tm1Lwr>/Nrg1<tm1Lwr> PMID:10707974

Identifier: MP:0001080
Parent terms: is a abnormal phrenic nerve morphology; is a abnormal axon fasciculation
